# RERE (arginine-glutamic acid dipeptide repeats)

Organism: Homo sapiens
Source: TransmiR v3, ChIP-seq

Level 1: binding at a predicted promoter (17):
hsa-mir-4793, hsa-mir-8082, hsa-mir-487b, hsa-mir-1185-1, hsa-mir-1185-2, hsa-mir-655, hsa-mir-3150b, hsa-mir-5093, hsa-mir-12136, hsa-mir-544a, hsa-mir-539, hsa-mir-381, hsa-mir-6744, hsa-mir-889, hsa-mir-1243, hsa-mir-7-3, hsa-mir-4696

Level 2: binding at a promoter supported by high-throughput data (2):
hsa-mir-375, hsa-mir-4485
